FDH iModulon
Escherichia coli K-12 MG1655, iModulonDB, dataset modulome

Regulator: SdhX
Function: Formate dehydrogenase O; formate to carbon dioxide oxidation; formate-nitrate electron transport during aerobic/anerobic shift
Category: Energy Metabolism
Overlap with the known regulon: precision 60%, recall 50%
Method: independent component analysis of an RNA expression compendium
Expression variance explained: 0.23%

Member genes:
- fdnG (b1474): formate dehydrogenase N subunit alpha [Energy production and conversion]
- fdnH (b1475): formate dehydrogenase N subunit beta [Energy production and conversion]
- fdoI (b3892): formate dehydrogenase O subunit gamma [Energy production and conversion]
- fdoH (b3893): formate dehydrogenase O subunit beta [Energy production and conversion]
- fdoG (b3894): formate dehydrogenase O subunit alpha [Energy production and conversion]
